# oval paracentral nucleus

Organism: Mus musculus (genes given as human orthologs)
Source: Harmonizome dataset Allen Brain Atlas Adult Mouse Brain Tissue Gene Expression Profiles
Set type: tissue
Association: gene-tissue associations by differential expression of gene across tissues
Measurement: gene expression by in situ hybridization

High expression (826):
OAZ3, PRDM6, GFRA4, NCAPG, XYLT2, ZNF665, MEX3C, ZSCAN5B, ADGRF5, BOD1L1, LSM11, DIO1, SLCO1B3, PSTPIP1, C4orf51, IL9R, NUDT13, TXNRD1, PLCB4, ACTL9, ACVR2B, TSGA13, SLC25A37, STAG3, RIPPLY2,
B4GALT5, SLITRK3, SNAPC5, EML1, LCN8, TSPAN14, SENP8, GDF11, TBC1D23, TBC1D25, IER3, VAC14, FAM110B, DDX28, ZFAT, FGF16, DIXDC1, MAP3K21, ABHD12B, GPR12, LCP2, AEBP2, TIMM23, GPR4, EFNA4,
NME6, RPGR, GABRA4, GDPD5, CES5A, STOML3, LSS, NADK2, LYPD6, SYTL3, ARL14EP, YWHAQ, HEXIM1, CAPN10, PLGRKT, GHDC, MECP2, ZSCAN21, MYO15A, RNF112, TMEM86B, RGS16, KDM3B, RECQL4, MRPL51,
CHRNB2, SYNJ2, ADARB1, CIT, SASH1, PDP1, AOC3, ADAMTS15, NSMF, RGS13, ARHGAP29, SECISBP2L, UCHL1, CRYBG1, BICDL1, EPHA2, RHOB, WNT5B, PPARD, BUD23, SYT9, SCUBE2, AMOTL1, LHFPL2, VANGL1,
HAGH, TGFB1, RHOU, TTC19, IL1B, CHEK2, SLC6A13, CCK, TAF1, IRAG1, GBA2, YBEY, IFT57, MEGF9, SORBS1, GTF2H4, ATP2A2, ZNF804A, PTGER3, SPTLC2, CLMN, HMMR, NT5DC3, CADM4, TPX2,
PRSS37, C16orf96, NSMCE2, CENPP, ZNF296, BCOR, KCNJ2, IFT43, FN3K, LRRTM1, AGFG1, LYPLAL1, GPR20, HSF2BP, SLC22A2, BICDL2, TRIP13, TEKTL1, ZSCAN22, TRMT10C, DNAAF19, NECAP2, MCU, HSD17B1, DCBLD2,
PRAP1, CLDND2, PCCB, ZNF467, OPN3, ELMO1, RAP1GAP, TEX47, ATXN7L2, GABBR2, NFKB1, CNKSR3, LNX1, CLCF1, GALR2, SHISAL1, CD93, TH, SLC4A9, BOK, TPPP2, ZDHHC22, BPIFB3, PPP2R5D, SACK1C,
SOCS6, MRPS9, TIMM10B, CORO2A, NOTO, REM1, CCDC146, GABRB2, ZNF182, SH3D19, RGP1, RABEPK, KDELR2, PALM2AKAP2, SLC24A2, CD44, PHAX, ERRFI1, PDZD8, PEX2, IL1RAP, SLC35E2B, SRXN1, SLC66A1, INTS4,
UGT2A1, CYP46A1, TNNT1, SOX21, REEP2, STX2, IFI35, TLCD4, RNF213, SHD, SERPINE1, ITGA7, HEXA, HLF, PTPN3, ZCCHC7, SPATS1, BLTP3B, MB21D2, TBC1D14, EXTL3, MYO5A, POM121L2, EML3, GIP,
TAFA4, APOLD1, CBLN4, RAMP3, RAB37, DEPDC5, PRSS27, ORC4, BTBD16, ERCC8, OR8D4, ARSJ, SLC12A8, COL15A1, TFCP2L1, SNAPC2, USP13, P2RX7, C9orf152, MGST3, RNF220, ARV1, CIDEC, TIPARP, INSC,
CHST2, PLA2G1B, FBXL8, KLRG1, LOXL3, FASTKD2, CFTR, AFAP1, RRAD, PRKD1, NECAB3, MRGBP, PRKCD, AKAP13, EHBP1, CLPX, ATP6AP2, MIF4GD, MRPS28, TACC3, OSBPL3, GTF2IRD1, DNAI1, TOR1AIP2, LTO1,
EVA1C, ARL14EPL, CDYL, SOCS2, MPHOSPH9, GJC1, IQCE, TANC1, SPOCK3, TNFRSF11A, ANGPTL2, KCNC2, SRPK3, BATF, GCDH, GGT7, KCNJ9, ARHGEF2, SNX29, MRPL49, RCN3, ALK, ACAD11, SLFN12L, SCG5,
CACNA1C, KREMEN2, LRTM2, PPP2CB, IFNB1, GRK3, SLC28A1, FSCN1, ITGB2, RBBP9, OR10J5, PLIN1, ZBTB38, AKR1E2, PTPN4, GALK2, KNTC1, TSKS, GUCA2A, FAM20C, GABRD, LHFPL6, NCK1, STPG4, CARF,
PTPN11, MIEF2, FES, STYXL2, ZMAT4, TRIM17, LTB4R, LRTM1, YDJC, CNKSR1, ADARB2, ADGRF1, DDR2, MYH13, PARP2, PRDX4, PXMP4, CHAF1B, RGS8, DUSP12, FPR2, SEZ6L, RORA, SLC6A16, CTNND1,
SYP, NHERF1, TPD52L3, EPS8L2, RELL1, ZNF585A, SVOPL, DPY19L2, UNC45B, NTNG1, BACH2, IYD, RAB4A, C1orf174, FAM185A, NARF, FRAS1, CXorf65, GRID2IP, ORC2, PKD2, ERO1B, VIRMA, TIAM1, BPIFA1,
PIN4, SAYSD1, SHANK3, KLHDC9, MYO1B, TMEM150A, TDRD6, RNASEH2C, CDK5RAP2, DIPK1C, ST6GALNAC1, TSPEAR, ADAMTS19, SLC29A1, ITGAE, CITED2, PPP2R2D, C1orf159, RNF122, LMNTD2, DLGAP4, RHBDD3, SDK2, ARL3, CEMIP2,
AMN, PPIE, RTTN, ADAMTS17, FEN1, GPR153, CTHRC1, ARL5C, NEUROG3, UBE2W, NRIP3, ZNF605, PLEKHG1, UBE3D, SFTPD, GPAT2, CHRNA9, MICAL2, USP48, FRYL, GGPS1, EPHA1, TLR2, OR6F1, SYT7,
NKG7, TMEM131, ZDHHC11, C11orf52, CHAF1A, FNDC4, ATG4B, FBXO9, GALNT9, CERCAM, PDCD1, GCFC2, L1CAM, UFL1, CACNG5, ZP2, CBLN2, KCNA4, RNF6, TGM5, TP63, VGLL1, SPAM1, CCDC136, SPNS3,
SCN2B, PAQR8, LENG9, GSS, RGS7BP, FOXM1, VASH2, OR1J1, SLC25A38, CFAP221, DDX41, PUS7, TSPAN33, ARAP3, TP73, SPATA33, POU5F2, ENTREP1, NCF1, LAMB1, LRRC7, NR1D1, ADRB1, NRIP2, RBMS3,
ARSA, TAF2, PPP3R2, DUOX1, RAB3C, DCLK2, SURF6, KCTD5, PYGL, DNAJC6, ACKR3, CCDC191, AVPI1, ACSL3, ZNF423, GCKR, GPC2, GLMN, ARHGAP21, MGAT5, PEPD, RRP9, CLMB, BEND7, CGA,
TRIM39, REN, ASAP2, PRKG2, CEP95, METTL1, GPR107, CLDN10, TMEM102, RASGEF1B, DDIAS, WDR91, SPOCK1, TTLL7, LEF1, YWHAH, TCF7L2, VWDE, ABCA1, B4GALNT2, SLITRK6, OBSCN, MPV17L2, CCM2, NOPCHAP1,
CDAN1, LYPD6B, CHRNA4, FCRL5, SLFNL1, SCARF1, POR, TBK1, ARHGAP28, ATP11C, CDON, SHISA9, ZNF704, CTNNA2, RIMS3, HOXC11, TMEM232, SIRT7, SHC3, ALDH3A1, TMEM243, LENG1, CCNG2, ADPGK, TRMT10B,
UROS, HTT, SH3BP4, HRH3, PAXX, RHBDL2, SPTBN1, ZWILCH, MMP15, LTB, LOC152586, FZD5, SAMD5, PRODH2, HS6ST1, STX5, FZR1, PLXNB3, ZNF524, IGSF23, CYP27B1, SHROOM4, MRPL30, LYPD8, SMAD1,
CACNA2D4, SLC7A13, SLC23A2, RGCC, RAI1, FKBP10, ZBTB43, CTSW, HNF1A, BUB1B, NHLH2, RGS7, NEUROG1, CACNA1B, CACNA1G, BCL2L13, CIMIP4, DDAH1, GNGT2, DUS4L, UNC119B, OR4C45, AGER, IL17RB, ANAPC7,
MEIOC, NUDT1, TDP1, GPAT3, ZAP70, WRAP73, SAFB2, EDIL3, SLC38A5, OR56A3, OCIAD2, RAD23A, RSRC1, SULT1C2, STRBP, PARP1, MINPP1, BPIFB6, DYNC2I1, ST6GAL2, TMEM41A, TFF1, EHF, HHATL, ERC1,
ATXN7L3, ARID5A, CSTA, KLHL11, PCDHB12, RANBP17, MYLK4, OLR1, RXRG, COL5A3, PPP4R4, PHTF2, GNAL, ANKRD34C, PIAS2, CHML, OR51B6, SETD7, CTNNBIP1, MYO5C, CSGALNACT1, CNGA2, SEPTIN10, SERPINB9, OXR1,
SGF29, FHDC1, ENAH, NCAPD3, ZNF513, POLR2F, AGPAT5, CLEC14A, ZNF394, GRM1, PPARGC1A, CHRNE, FAM13C, GJB4, ADAM11, IRF8, NANOS3, SPON1, CACNB2, ETFDH, ROBO1, DDHD2, TPGS1, FUNDC2, FGD3,
TTC5, SLC8B1, MEOX2, F13B, PWWP2B, DCAF11, KRT82, APOA1, GKAP1, CBX1, CDKL5, IRF6, TMEM170A, NRL, EDN3, TCTN2, CCDC28B, NR3C1, FNIP2, ZNF266, GLT1D1, TRIM54, LLGL1, KIRREL1, FZD2,
SPRR3, F2R, TMEM11, ABRA, LHFPL4, KIF1A, ACTN2, INSYN1, HUS1B, ZNF35, TMEM60, FFAR3, PEAK1, BNIPL, ARSK, NIPSNAP2, CORO2B, ZCCHC4, SERGEF, INA, GEMIN8, KCNJ12, PRND, PSMB9, SELENOW,
ADGRA1, DDO, CHIT1, KCTD2, RASSF10, DNAH8, ENPP4, MRGPRD, AP1S1, XAF1, UNKL, TYROBP, DUSP22, ELOVL7, SNU13, AGR2, DHX33, TSG101, KPNA6, RBM48, C1QTNF12, CBX4, ALDH1A2, RTF2, ADAMTS1,
RIMS2, ISG20, ALDH3B1, OGFRL1, TLN2, GRIK1, ACTL7A, MRM2, NR0B1, ABCA3, ZNF395, SLC10A2, SSPN, NPM2, UXS1, ARHGAP44, AKAP10, FEZ2, HOXA2, TMEM163, NDUFS3, PLEC, TEAD4, REC114, SHISA6,
MBD4, LY75, RBFOX1, GARRE1, PAX1, ACE2, RIIAD1, KIF2C, ZNF416, PTPRJ, RIMOC1, MCM4, SERPINE2, IRS2, HYCC1, CAVIN4, PLEKHD1, CSNK2A2, ZNF143, COL6A6, ADCY8, GLRX2, FZD10, NSL1, ZNF592,
TAFA3, TKTL1, NIN, MORN5, THAP7, CNDP2, ALDH7A1, FUT9, LAMP2, RCC2, ZBTB14, SLC28A3, TMED7, UNC5C, LMCD1, WNT3, MARCO, LIN28A, PPARA, PKD1L1, ATF4, EPS15, PKP2, C2CD2, CCDC81,
RASL11A

Low expression (581):
CFI, ZNF446, SPEF2, PSMD12, ATAD2, TMEM178A, LRRK2, CYP24A1, ACVR2A, ATL2, PSMB6, ADGRA3, CRISPLD1, MRPS18C, RPS6KA2, NEURL1, PLPPR1, SLC30A10, RNF41, TADA2A, PRSS22, SIM1, FABP6, NDST3, USB1,
RFX3, TG, TMTC1, PRKAA2, SURF4, LAYN, STOM, HPS4, SIPA1L1, NAPA, PLA1A, DPP3, ISLR, EPB41L1, AKR1B1, AGFG2, TFAP2B, GATA4, GAB2, SMOC2, ATP10B, RBP1, MYLIP, COMMD1, PALMD,
C18orf54, ZMIZ1, PIEZO2, TMCO1, TSN, HPCAL1, TEX22, SLC67A2, TLE4, GRXCR1, EML5, CCDC182, HOXD13, CARM1, ALDH4A1, EPHX1, SSBP3, SLAIN2, FBN1, ZBTB7C, SH3RF3, NID1, ATP13A3, COX17, RAPGEF4,
ARMH1, TNMD, CCDC171, RBBP8, LIFR, SNTA1, ERCC6L, RAB7A, ASB11, WSCD2, TRPC5, LAIR1, SYNE2, TTLL3, SLC44A5, KDM5C, GNS, MRAP2, ZNF473, HSPB2, GDF9, THBS2, DPAGT1, LGI4, AOX1,
SLC12A6, CBLC, HTR5A, SPNS2, TMEM109, IFNE, HOXA7, KLHL7, NAGK, RABL3, LAPTM4B, TOR3A, SCG3, STXBP5L, ATP6V0A4, MND1, GOLPH3L, CCR8, LGALS3, TMCO4, GAD2, CCNA1, EXPH5, MARCHF4, MIDEAS,
CNR1, CNOT8, SLC15A3, GORASP1, OXA1L, ZBBX, ODAD2, XRCC4, DNASE2, TMEM45A, STON2, GPR87, DGKB, MMD2, B3GALT1, SENP1, TERB1, CHST15, TTR, MRPL24, LMNB2, NRAS, ABHD5, ZNF711, DMRTB1,
FREM2, PRR23A, TM4SF4, ANXA2, BMP2K, OR5I1, NYNRIN, ONECUT2, FAAP24, PEX11B, SYN3, CLDND1, MTFP1, SLC9A9, SRGAP3, IFIT1B, F13A1, CROCC, SYT17, STX1B, EDDM3B, C1orf115, C1QTNF9B, UTRN, ARHGAP20,
GTF2E2, NDUFAF8, CDKN3, CENPH, NAGPA, TIGD3, VANGL2, GSE1, RBIS, TPRKB, CHPT1, DOCK8, PGM2, KRT24, MKRN1, DTNBP1, TAP2, GCA, SPRED2, TBX10, B3GNT2, DYDC2, PID1, CNTF, C1GALT1,
NFIB, HOXD8, DDX6, DKKL1, RNPS1, DPM2, DGKD, PPIL6, PFKFB3, IFNA4, SP110, ADRA2C, COA4, COL19A1, CLU, SEC14L3, INTS8, FIBCD1, PDIA3, RNF4, RPS19, STARD7, EPGN, SLC25A18, CBLN3,
METTL3, FAIM, ST8SIA4, CADM1, SALL3, CDH9, TNIP3, REX1BD, TLE3, INHBC, ELFN1, SLC35D1, ARHGAP33, FRAT2, WDR12, KATNA1, ATF5, FUNDC1, AKAP14, PPIL1, GLYCTK, PABPN1L, GAD1, IGFBP6, PDE11A,
SBDS, SFRP1, ADORA2B, BCR, SLC39A6, BAZ1A, SMAD6, ACE, LSMEM1, PCDH17, SLC25A20, AMPD1, LAMP5, XYLB, SNX5, RSPO2, FANCG, ID2, BOLL, EIF4ENIF1, CEP192, MRGPRX3, SLC39A9, ABTB2, OR3A3,
FANCD2OS, TCF12, CNRIP1, GPRIN1, EID2B, STX12, CYB5R1, SEMA3E, UBE2T, TRIR, ST3GAL1, GPC6, NUP93, LILRB3, TRPV1, ANKRD35, TMEM216, MBD2, CIMIP5, GGA2, GALNT15, PGRMC2, SSBP2, STMND1, ANKRD6,
RNF144B, PLCB3, PRDM16, PADI1, KLHDC7A, ZNF474, TFRC, TAAR2, MAN1A1, PARM1, FXYD1, SLC35D4, MCTS1, HGS, PLSCR1, PKD1L2, OTOR, CLVS2, PALS1, HCN1, NEK6, TMEM135, XKR7, COL6A1, MYO7A,
MGAT2, CACNG3, ISY1-RAB43, NELFE, CBLIF, CRTAM, TM2D2, POU4F2, NDST4, WFIKKN2, CALML4, NUPR2, WFIKKN1, GMPPB, APOB, TMEM35A, COL4A6, GLG1, PRKG1, IKZF2, TAF6L, CFAP206, TCHHL1, SMOC1, CHST14,
PAK6, UBL4A, GSC, JMJD1C, BPIFA3, PYGO1, GREB1L, BTG1, MAP2K2, KIT, TAX1BP1, SLC35F6, LCLAT1, MAST2, CSK, HAO2, MGMT, FSCN3, MCEMP1, MAPK15, ANPEP, PDIA4, POP5, MDC1, NXN,
SMAGP, NETO1, AS3MT, VPS26B, PRMT9, BMPR1A, ERP29, RAB43, TMEM255B, DIP2C, CIMIP6, DCTPP1, CTBS, SMYD3, GEN1, CHCHD6, NAA20, ITGB5, SRSF11, MORC4, STBD1, THUMPD2, CUL7, TBC1D24, PTPRR,
GFRA2, SSH2, UCHL5, CADPS2, RPS2, BAIAP2L1, ZBTB10, FFAR4, SEPTIN6, NUCB1, OR4D6, TMEM91, PDAP1, A4GALT, TAMM41, DTNA, CCSER1, OPHN1, NEK8, GCK, DKK3, XPR1, IQSEC3, TSPYL5, LYPD1,
SLC5A6, NIPSNAP3A, ROGDI, RBM47, DENND3, RGMA, ZNF518A, XRN1, HKDC1, IL24, C2orf80, SLC35F1, ATG16L2, SCRG1, PIGC, DHRS7, AQR, LRIT1, KIF23, SLC2A12, CRIPTO, ABL1, BAIAP2, CNTN5, PGAM1,
COMMD2, ZEB2, CHERP, GOLGA7B, NUDT22, FOSL1, ROBO4, HUNK, RPP25, CATSPERD, TESC, ELF3, SLC7A1, TRPC7, CYP4F2, DLG2, NTSR1, GPR45, SNX17, NUAK1, SDCBP, PCDHGA3, ALOX12B, YBX2, ACRV1,
RFXANK, ETFB, MPZL2, OSR1, CEP57L1, STARD3NL, ALOXE3, SELENOK, AFDN, ADGRF3, UTP25, CCDC178, HS1BP3, NUFIP2, TIMM17B, TSC1, PSD, DHH, ACTL6B, NTN1, PGC, GABRA6, NUBP2, ARHGEF12, RPL35,
RSPO3, TMEM44, SNED1, NOP10, TRIM55, BTG2, C20orf173, MEST, ELP4, WFDC8, NFATC4, PLBD2, ARNT2, TMEM69, FOXO4, POLR2E, ACSM4, MRPL40, VAV2, ZDHHC13, TSPAN8, KCNB2, CLN8, BSPRY, TBC1D1,
PRPS2, KICS2, DDAH2, CTBP2, PELI3, FPGT, TAAR6, C2orf69, SHROOM2, SLC25A36, NETO2, PSMF1, MCOLN2, SLC6A19, H2BC7, PPM1D, EBF1, PCGF6, HSPB6, GUCY2D, ACKR1, CHMP2A, ARHGEF39, NTNG2, GET4,
FAM90A1, RILPL2, ODAD3, PRSS38, STAC2, PCDHGB7, PPP2R1B, ENPP2, RASSF8, CYGB, DHX29, RGS10, TAS2R7, C1orf21, INTS15, INSM2, RHBDL3, DHFR, PHPT1, TMEM185B, CMIP, PRADC1, UNC5A, LIPH, SLC7A14,
MCCC1, GMIP, C17orf67, MARCHF1, GNPTAB, UBE2G2
